Organism: Rattus norvegicus
Source: Rat Genome Database, Mammalian Phenotype annotations

Genes whose perturbation gives this phenotype (1):
- Mmp2 (matrix metallopeptidase 2): PMID:37643020

Phenotype: abnormal podocyte physiology
any functional anomaly of a modified epithelial cell of the visceral layer of the Bowman capsule in the renal corpuscle; it has a small perikaryon and a number of primary and secondary foot processes that interdigitate with those of other podocytes and are attached to the outer surface of the glomerular capillary basement membrane
Identifier: MP:0011863
Parent terms: is a abnormal kidney physiology
